Endothelial cell of vascular tree
Homo sapiens, miEAA, Published cell specific mature

microRNAs (5):
- hsa-miR-195-5p
- hsa-miR-23a-3p
- hsa-miR-4645-3p
- hsa-miR-545-5p
- hsa-miR-874-3p
